GO term: chromatin organization
Species: Caenorhabditis elegans
Database: Gene Ontology annotations
Description: The assembly or remodeling of chromatin composed of DNA complexed with histones, other associated proteins, and sometimes RNA.
Identifier: GO:0006325
Synonyms: chromatin organisation; establishment of chromatin architecture; establishment or maintenance of chromatin architecture
Parent terms: is a cellular component organization
Child terms with annotated genes: nucleosome assembly (49); DNA replication-dependent chromatin assembly (6); chromatin remodeling (293); CENP-A containing chromatin assembly (2); heterochromatin organization (72); chromatin looping (1); nucleolar chromatin organization (1)
Aspect: biological process
Evidence codes: IBA biological aspect of ancestor; IEA electronic annotation; IMP mutant phenotype; ISS sequence or structural similarity

Genes annotated directly (9):
- lin-40 (DIOX_N domain-containing protein;ELM2 domain-containing protein): acts upstream of or within, IMP (happens during mitochondrial unfolded protein response) PMID:32789178
- rha-1 (ATP-dependent RNA helicase A;RNA helicase): involved in, ISS
- hda-3 (Histone deacetylase): involved in, ISS PMID:9531533
- dcp-66 (Transcription factor dcp-66): involved in, IMP (happens during mitochondrial unfolded protein response) PMID:32789178
- lin-53 (putative histone-binding protein lin-53): involved in, IMP (happens during mitochondrial unfolded protein response) PMID:32789178
- hda-4 (Histone deacetylase 4): involved in, ISS PMID:12054517
- hda-1 (Histone deacetylase 1): acts upstream of or within, IMP (happens during mitochondrial unfolded protein response) PMID:32789178
- hda-2 (Putative histone deacetylase 2): involved in, ISS PMID:9531533
- picd-1 (Pry-1 Interacting and CABIN1 Domain containing): involved in, IEA; IBA

Genes annotated directly: involved in, IEA (15):
asfl-1, bra-1, bra-2, cec-4, cec-7, cus-2, hat-1, hira-1, hpr-17, hsr-9, mrg-1, T22B7.4, uad-2, unc-85, Y17G9B.8

Genes annotated directly: involved in, IBA (26):
his-4, his-66, his-44, lron-7, lsy-13, his-20, rtfo-1, his-29, epc-1, his-58, his-11, saeg-2, his-48, his-54, rad-54.L2, his-22, his-8, his-62, ing-3, C47E8.4, xnp-1, his-52, Y43H11AL.1, his-34, his-41,
his-15

Further genes annotated to more specific terms (283):
ada-2, air-2, amx-1, arp-6, athp-2, baz-2, bet-1, bet-2, btf-1, C04G2.10, C06E4.5, C26E6.1, C29F9.5, C29F9.6, C49F5.5, C55C3.8, capg-1, cbp-1, cbp-2, cbp-3, cdk-1, cec-1, cec-3, cec-6, ceh-91,
chaf-1, chaf-2, chd-1, chd-3, chd-7, chk-1, csb-1, D1053.2, damt-1, dot-1.1, dot-1.2, dot-1.3, dot-1.4, dot-1.5, dpff-1, dpy-21, dpy-26, dpy-27, dpy-28, dpy-30, dve-1, ekl-4, emb-5, F13C5.2, F22B7.9,
F30F8.10, F43G6.17, F53H4.6, F59E12.15, fib-1, fox-1, gfi-1, gfl-1, ham-3, hasp-1, hasp-2, hcf-1, hda-10, hda-11, hda-5, hda-6, hil-1, hil-2, hil-3, hil-4, hil-5, hil-6, hil-8, his-1, his-10,
his-12, his-13, his-14, his-16, his-17, his-18, his-19, his-2, his-21, his-24, his-25, his-26, his-27, his-28, his-3, his-30, his-31, his-32, his-33, his-35, his-37, his-38, his-40, his-42, his-43,
his-45, his-46, his-47, his-49, his-5, his-50, his-51, his-53, his-55, his-56, his-57, his-59, his-6, his-60, his-61, his-63, his-64, his-65, his-67, his-68, his-7, his-9, hmg-1.1, hmg-3, hmg-4,
hmg-5, hpl-1, hpl-2, htas-1, htz-1, ifa-1, ifa-3, ifa-4, ifb-1, ifb-2, ifc-1, ifc-2, ifd-1, ifd-2, ifp-1, isw-1, JC8.7, jhdm-1, jmjc-1, jmjd-1.1, jmjd-1.2, jmjd-2, jmjd-3.1, jmjd-3.2, jmjd-3.3,
jmjd-5, kin-33, kin-34, let-418, let-526, lex-1, lin-28, lin-49, lin-59, lmn-1, lsd-1, lsy-12, mbd-2, melo-1, mes-2, mes-4, mes-6, met-1, met-2, mig-32, mina-1, mix-1, mua-6, mys-1, mys-2,
mys-4, nap-1, nasp-1, nasp-2, nrde-2, pbrm-1, pcaf-1, phf-10, phf-14, phf-15, pie-1, ppm-1.D, pqn-15, prg-1, prmt-1, prmt-5, prmt-7, prmt-9, psr-1, R09A8.1, R09A8.2, rba-1, rbbp-5, rbr-2, rde-1,
rrf-3, rrp-8, ruvb-1, ruvb-2, scc-2, sdc-1, sdc-2, sdc-3, sea-1, sea-2, set-1, set-10, set-11, set-12, set-13, set-14, set-15, set-16, set-17, set-18, set-19, set-2, set-20, set-21, set-23,
set-25, set-26, set-29, set-30, set-32, set-4, set-6, set-8, set-9, sex-1, sig-7, sir-2.1, sir-2.2, sir-2.3, sir-2.4, smrd-1, snfc-5, sop-2, sor-1, sosi-1, spat-3, spr-2, spr-5, spt-16, spt-4,
ssl-1, swsn-1, swsn-2.2, swsn-3, swsn-4, swsn-6, swsn-7, swsn-9, T11G6.5, taf-1, tam-1, tap-1, tdrd-3, trr-1, txt-2, utx-1, vps-72, VY10G11R.1, wago-4, wdr-5.1, xol-1, Y105E8B.7, Y38A10A.7, Y43D4A.6, Y48B6A.10,
Y55F3AM.9, Y73B6A.1, Y75B8A.31, zfp-1, zhit-1, ZK1010.10, ZK177.2, znfx-1
